Organism: Homo sapiens
Source: Harmonizome dataset DISEASES Text-mining Gene-Disease Association Evidence Scores
Set type: disease
Association: gene-disease associations from automated text-mining of biomedical literature
Measurement: association by text-mining

Genes (44):
- LGALS8 (galectin 8)
- S100A11 (S100 calcium binding protein A11)
- PLK2 (polo like kinase 2)
- BSG (basigin (Ok blood group))
- IL24 (interleukin 24)
- CNN1 (calponin 1)
- TFG (trafficking from ER to golgi regulator)
- SOCS1 (suppressor of cytokine signaling 1)
- PTGDR (prostaglandin D2 receptor)
- IRAK1 (interleukin 1 receptor associated kinase 1)
- PDPN (podoplanin)
- CPB1 (carboxypeptidase B1)
- SERPIND1 (serpin family D member 1)
- AQP1 (aquaporin 1 (Colton blood group))
- LPO (lactoperoxidase)
- TRAF6 (TNF receptor associated factor 6)
- TAGLN (transgelin)
- CALD1 (caldesmon 1)
- PGRMC1 (progesterone receptor membrane component 1)
- CDKN2B (cyclin dependent kinase inhibitor 2B)
- ETS1 (ETS proto-oncogene 1, transcription factor)
- MAEA (macrophage erythroblast attacher, E3 ubiquitin ligase)
- SCN10A (sodium voltage-gated channel alpha subunit 10)
- LGALS1 (galectin 1)
- FHIT (fragile histidine triad diadenosine triphosphatase)
- CA9 (carbonic anhydrase 9)
- EPOR (erythropoietin receptor)
- TFPI (tissue factor pathway inhibitor)
- CD6 (CD6 molecule)
- RASSF1 (Ras association domain family member 1)
- CD44 (CD44 molecule (IN blood group))
- CD68 (CD68 molecule)
- STAT3 (signal transducer and activator of transcription 3)
- TBX1 (T-box transcription factor 1)
- ADM (adrenomedullin)
- TNC (tenascin C)
- GSTT4 (glutathione S-transferase theta 4)
- GSTT1 (glutathione S-transferase theta 1)
- MMP2 (matrix metallopeptidase 2)
- ACTB (actin beta)
- BCL2 (BCL2 apoptosis regulator)
- APP (amyloid beta precursor protein)
- ENO2 (enolase 2)
- SMUG1 (single-strand-selective monofunctional uracil-DNA glycosylase 1)

Gene set: laryngeal benign neoplasm
